Organism: Mus musculus
Source: miEAA, GO Annotations indirect mature

microRNAs (80):
- mmu-let-7b-5p
- mmu-let-7d-5p
- mmu-miR-10a-5p
- mmu-miR-10b-5p
- mmu-miR-1192
- mmu-miR-1195
- mmu-miR-1199-5p
- mmu-miR-124-3p
- mmu-miR-136-5p
- mmu-miR-149-5p
- mmu-miR-15a-5p
- mmu-miR-17-5p
- mmu-miR-181a-5p
- mmu-miR-185-5p
- mmu-miR-1933-3p
- mmu-miR-1958
- mmu-miR-1971
- mmu-miR-1981-5p
- mmu-miR-19b-3p
- mmu-miR-203-3p
- mmu-miR-21a-3p
- mmu-miR-223-3p
- mmu-miR-24-3p
- mmu-miR-26a-5p
- mmu-miR-290a-5p
- mmu-miR-292a-5p
- mmu-miR-297a-5p
- mmu-miR-298-5p
- mmu-miR-299a-3p
- mmu-miR-301b-3p
- mmu-miR-302c-3p
- mmu-miR-3074-2-3p
- mmu-miR-3082-5p
- mmu-miR-3089-5p
- mmu-miR-3092-3p
- mmu-miR-3097-5p
- mmu-miR-3110-5p
- mmu-miR-323-5p
- mmu-miR-324-3p
- mmu-miR-329-3p
- mmu-miR-338-3p
- mmu-miR-339-5p
- mmu-miR-340-5p
- mmu-miR-3473a
- mmu-miR-34a-5p
- mmu-miR-34b-5p
- mmu-miR-362-3p
- mmu-miR-384-3p
- mmu-miR-411-5p
- mmu-miR-425-5p
- mmu-miR-466d-5p
- mmu-miR-466f-3p
- mmu-miR-466h-3p
- mmu-miR-466i-3p
- mmu-miR-466i-5p
- mmu-miR-466k
- mmu-miR-466l-5p
- mmu-miR-466m-3p
- mmu-miR-466o-3p
- mmu-miR-467f
- mmu-miR-495-3p
- mmu-miR-5125
- mmu-miR-5135
- mmu-miR-541-5p
- mmu-miR-669f-3p
- mmu-miR-692
- mmu-miR-696
- mmu-miR-706
- mmu-miR-709
- mmu-miR-743a-3p
- mmu-miR-743b-3p
- mmu-miR-758-3p
- mmu-miR-770-3p
- mmu-miR-7a-1-3p
- mmu-miR-7a-2-3p
- mmu-miR-7b-5p
- mmu-miR-804
- mmu-miR-876-5p
- mmu-miR-882
- mmu-miR-9-5p

microRNA set: regulation of dopamine secretion (GO:0014059)
